Phenotype: abnormal nervous system tract morphology
Species: Mus musculus
Database: Mouse Genome Informatics, Mammalian Phenotype annotations of single-gene genotypes
Description: any structural anomaly in the structure of any bundle of myelinated nerve fibers following a defined path through the brain and/or spinal cord
Identifier: MP:0000778
Parent terms: is a abnormal nervous system morphology
Child terms with annotated genes: abnormal brain commissure morphology (167); abnormal corticospinal tract morphology (18); abnormal optic tract morphology (10); abnormal cingulum morphology (4); abnormal anterior corticospinal tract morphology (2); abnormal lateral corticospinal tract morphology (1); abnormal spinal cord commissure morphology (4); abnormal mammillothalamic tract morphology (1)

Genes whose perturbation gives this phenotype (21):
- Arx (aristaless related homeobox): Arx<tm1Kki>/Y PMID:12379852
- B4gat1 (beta-1,4-glucuronyltransferase 1): B4gat1<m1Ddg>/B4gat1<m1Ddg> PMID:23217742
- Bhlhe22 (basic helix-loop-helix family, member e22): Bhlhe22<tm1Gan>/Bhlhe22<tm1Gan> PMID:18957218
- Celsr3 (cadherin, EGF LAG seven-pass G-type receptor 3): Celsr3<tm1Agof>/Celsr3<tm1Agof> PMID:15778712
- Crppa (CDP-L-ribitol pyrophosphorylase A): Crppa<m1Ddg>/Crppa<m1Ddg> PMID:23217742
- Dmrta2 (doublesex and mab-3 related transcription factor like family A2): Dmrta2<tm1Ejbd>/Dmrta2<tm1Ejbd> PMID:22923088
- Epha8 (Eph receptor A8): Epha8<tm1Bbd>/Epha8<tm1Bbd> PMID:9214628
- Fbxo45 (F-box protein 45): Fbxo45<tm1Kei>/Fbxo45<tm1Kei> PMID:19398581
- Fzd3 (frizzled class receptor 3): Fzd3<tm1Nat>/Fzd3<tm1Nat> PMID:12351730
- Hoxb13 (homeobox B13): Hoxb13<tm2Mrc>/Hoxb13<tm2Mrc> PMID:12679105; Hoxb13<tm1Mrc>/Hoxb13<tm1Mrc> PMID:12679105; Hoxb13<tm3Mrc>/Hoxb13<tm3Mrc> PMID:12679105; 1 more
- Htt (huntingtin): Htt<tm7Mem>/Htt<tm7Mem> PMID:9398841; Htt<tm1Mem>/Htt<tm7Mem> PMID:9398841
- Klf7 (Kruppel-like transcription factor 7 (ubiquitous)): Klf7<tm1Rmz>/Klf7<tm1Rmz> PMID:15964824
- Nmnat2 (nicotinamide nucleotide adenylyltransferase 2): Nmnat2<Gt(EUCE0262a08)Hmgu>/Nmnat2<Gt(EUCE0262a08)Hmgu> PMID:23946398
- Pitx2 (paired-like homeodomain transcription factor 2): Pitx2<tm1.1Dmm>/Pitx2<tm2Sac> PMID:21898763
- Prickle1 (prickle planar cell polarity protein 1): Prickle1<tm1.2Asw>/Prickle1<tm1.2Asw> PMID:25190059
- Pura (purine rich element binding protein A): Pura<tm1Kkh>/Pura<tm1Kkh> PMID:12972605
- Sema3f (sema domain, immunoglobulin domain (Ig), short basic domain, secreted, (semaphorin) 3F): Sema3f<tm1.2Ddg>/Sema3f<tm1.2Ddg> PMID:12890759
- Sim1 (single-minded family bHLH transcription factor 1): Sim1<tm1Fan>/Sim1<tm1Fan> PMID:16291793; Sim1<tm1Jlmd>/Sim1<tm1Jlmd> PMID:16291793
- Tmem175 (transmembrane protein 175): Tmem175<em1Dren>/Tmem175<+> PMID:33505021
- Tor1a (torsin family 1, member A (torsin A)): Tor1a<tm2Wtd>/Tor1a<+> PMID:21464304
- Tubb4a (tubulin, beta 4A class IVA): Tubb4a<Jit>/Tubb4a<Jit> PMID:35171680; Tubb4a<Jit>/Tubb4a<tm1(KOMP)Wtsi> PMID:35171680

Further genes annotated to more specific terms (174):
2310061I04Rik, Abi2, ac, Aff3, Akt3, Als2, Ank2, Ap3b1, Ap4e1, Ap5z1, App, Arfgef1, Arhgap35, Arhgap5, Arid1b, Atl1, Atoh7, Atr, Bmi1, Cables1, Cacnb3, Canx, Carm1, Casp9, Cd81,
Cdk5r1, Chd7, Chn1, ckr, Clcn2, Clip2, Cntnap2, Csf1r, Ctnnb1, Cul3, Dcc, Dclk1, Dfb, Dhcr7, Draxin, Dscam, Ebf1, Efnb1, Efnb2, Efnb3, Eif4h, Elp2, Eml1, Emx1, Emx2,
En1, Enah, Epha4, Ephb1, Ephb2, Fezf2, Fgf2, Fgfr2, Filip1, Foxc1, Fscn1, Fyn, Galc, Gap43, Gatad2b, Gfap, Gli3, Gt(ROSA)26Sor, Hesx1, Hfe, Hgs, Hsf1, Hspa5, Hspd1, hy1,
Iqsec2, Ireb2, Itpr3, Itsn1, Kcnq2, Kdm4b, Kif1b, Kif3b, Kifbp, Kptn, L1cam, Lhx5, Lrp2, Lynx1, Magee2, Man2c1, Map1b, Map3k12, Mapk8ip3, Marchf7, Marcks, Marcksl1, Mast1, Mbp, Mid1,
Msi1, Msx1, Mycbp2, Myt1l, Napa, Ndst1, Nfia, Nfib, Nfix, Nipbl, Nos2, Npas3, Npc1, Nr2e1, Nr2f1, Nrp1, Nrp2, Ntn1, Pah, Pax2, Pax6, Pdzd8, Pfdn1, Plaa, Plxna4,
Ppm1l, Prdm8, Psph, Pycr2, Rab18, Robo1, Robo3, Rpgrip1l, Sema3b, Shank3, Shtn1, Slc12a6, Slc17a5, Slc1a4, Slc33a1, Sod1, Sox2, Sox3, Spg11, Spock3, Srrm4, Suz12, Svbp, Tbr1, Tcf4,
Tert, Thoc2, Tmem67, tmgc6, tmm, Traf6, Trappc9, Trim67, Trim9, Tsku, Tubb2b, Tubb3, Tubg1, Ube3b, Ulk4, Unc5c, Usp14, Vangl2, Vax1, Wasf1, Zdhhc13, Zdhhc9, Zfp423, Zic2
